GO term: response to metformin
Species: Rattus norvegicus
Database: Gene Ontology annotations
Description: Any process that results in a change in state or activity of a cell or an organism (in terms of movement, secretion, enzyme production, gene expression, etc.) as a result of a metformin stimulus.
Identifier: GO:1901558
Parent terms: is a response to nitrogen compound
Aspect: biological process
Evidence codes: ISO sequence orthology

Genes annotated directly (3):
- Cntnap2 (contactin associated protein 2): involved in, ISO
- Gdf15 (growth differentiation factor 15): involved in, ISO
- Gfral (GDNF family receptor alpha like): involved in, ISO
